GO term: negative regulation of nervous system development
Species: Homo sapiens
Database: Gene Ontology annotations
Description: Any process that stops, prevents, or reduces the frequency, rate or extent of nervous system development, the origin and formation of nervous tissue.
Identifier: GO:0051961
Synonyms: down regulation of nervous system development; down-regulation of nervous system development; downregulation of nervous system development
Parent terms: is a negative regulation of developmental process; is a negative regulation of multicellular organismal process; is a regulation of nervous system development
Regulates: negatively regulates nervous system development
Child terms with annotated genes: negative regulation of neurogenesis (97); negative regulation of synapse assembly (10)
Aspect: biological process
Evidence codes: ISS sequence or structural similarity

Genes annotated directly (1):
- ELAPOR2 (endosome-lysosome associated apoptosis and autophagy regulator family member 2): involved in, ISS

Further genes annotated to more specific terms (104):
SEMA5A GDI1 CNTF GDPD2 ATOH1 RUFY3 DYNLT1 LDLR SIRT2 DRD3 MIR181B1 WNT3A CCL11 SEMA6D THY1 DICER1 SORL1 IGDCC4 TRPC5 RTN4R MAP2 HES5 RNF10 ABCC8 FGF13
CDKL3 PTPRS SEMA6C IL1B MAG PRTG WNT7A B2M PCM1 DCC TMEM98 RGMA PTEN TGFB1 CLSTN3 SOX10 KIAA0319 HES1 RAPGEF2 DUSP10 SLIT1 REST WNT5A LHX2 MIR137
TREM2 NOG ASCL2 ARHGEF2 CTNNB1 NEGR1 TNF MIR181C DPYSL5 ULK1 HOOK3 LRP4 DKK1 EFNB3 GORASP1 PITX3 SOX11 TSPO CBLN1 ARHGAP4 PAX6 DIP2B DAAM2 APPL2 ULK2
IL6 SEMA3G CNTFR PTPN13 TRAK2 MT3 CERS2 MIR146A SKI NF1 PTN YWHAH MBD1 RNF6 NOTCH1 ROBO2 BCL11A EPHA7 SYT4 F2 MCF2 TRIM46 TLR2 CDH1 TRIM11
IDH2 SPP1 NR1D1 RTN4
